Organism: Canis lupus familiaris
Source: Gene Ontology annotations
Aspect: biological process
Evidence codes: IBA biological aspect of ancestor; IEA electronic annotation

Genes annotated directly (4):
- GAP43 (growth associated protein 43): involved in, IEA
- CSPG5 (chondroitin sulfate proteoglycan 5): involved in, IBA
- LOC609612 (folate receptor alpha): involved in, IEA
- NREP: involved in, IBA; IEA

GO term: axon regeneration
The regrowth of axons following their loss or damage.
Identifier: GO:0031103
Parent terms: is a neuron projection regeneration; is a response to axon injury; is a axon development
